# OCI-My7

Organism: Homo sapiens
Source: Enrichr library DepMap WG CRISPR Screens Broad CellLines 2019
Set type: genes whose CRISPR knockout reduces the fitness of a cancer cell line
Resource: https://depmap.org/

Genes (429):
H2BC12, MED25, UBE2J1, ARID1A, SMCHD1, UBE2Q1, FURIN, NMNAT1, ASAH1, DPPA5, COP1, BIRC6, MICOS13, H1-4, CCDC137, RARRES2, ALG12, USP17L12, SLC33A1, PDS5A, MEAF6, ENTREP3, ARF1, MACIR, MINDY2,
OR6C6, WASHC2C, CD2BP2, SNRPB2, CSDE1, RNF31, ASF1B, MYG1, SPDYE1, NRAS, PCIF1, NFYA, RAF1, TMOD4, DLST, KRTAP10-1, CASC3, STX4, MATK, SMARCA5, KLF7, NISCH, CMTR2, TMEM41B, DYRK1A,
ACOT12, CIAO2A, FOXK1, ARHGAP23, CTC1, EIF4E2, RPL26L1, PAPOLA, AZIN1, RALGPS1, NIPBL, ODR4, NSFL1C, CARM1, GSTM4, ZNF296, ZNF506, MCF2L2, PRKAR1A, TSC2, SECISBP2, DUSP22, ACTR5, MSRB1, OGFR,
TAF6L, PFAS, ZBTB7B, MED24, PMM2, FBXO28, KCTD5, CALN1, ZNF469, H2BC15, CNPY2, SAMD4B, CORO1A, CIART, DDN, WDR83OS, OR4N2, NSRP1, CMIP, VDAC2, EIF5AL1, SCNM1, PEX1, STK11, HERPUD1,
RAC3, MPV17L, HAPLN2, SCAF8, RIC8A, SLX1A, OSBP, CA5A, HOMER3, SUPT7L, PAXIP1, H2BC3, CIT, ELOVL1, GOLGA6L10, SUPT20H, RPRD2, CS, CEP55, ATP6V0D1, NSMCE4A, HSPA8, UBE2G2, GPR137C, STAT3,
MEN1, SEPHS1, KCNC4, PTTG1, IPPK, STN1, OR8A1, MARCHF5, EGLN2, DDX39A, ARMC6, METTL2B, MKI67, KIF15, FPGS, DSPP, PCDHA4, C3orf38, POC1A, ARHGEF11, PDCL, ATP23, ABHD17A, EMC6, SMG8,
TLE5, TSC22D2, CD1D, DET1, NBPF6, SLC39A10, KCNK4, UBALD2, ADSS2, TRIB1, YTHDF2, TMBIM4, SH3GL1, KRTAP5-1, OGFOD1, MSL1, ZFR, GAS2L2, GFPT1, EP300, OVOL2, TRAPPC2L, ZDHHC11, B3GNT2, WNT7A,
ARID3A, HCRTR1, ZDHHC16, TMEM167A, PAICS, NCOA3, RFFL, DND1, NBPF15, ATP1B3, DPM1, TWF1, USP17L5, C4A, NPIPA5, CHKA, MCRS1, FRAT2, DNAJC3, SHOC2, CTAGE9, TVP23C, ABCB10, TMED10, ITPK1,
PTMA, CSH2, KRT86, HIF1AN, TEPSIN, MTRNR2L1, CDK8, ANKRD54, SET, PRPH, MXRA7, TTC7A, ABCG1, OST4, CCNC, GCSH, MDM2, IKZF1, TADA1, SMARCD1, DNAAF5, SCYL1, KRTAP4-7, PRKAR2A, MAPRE1,
IL6R, KPNA2, TMCO1, JAK1, MAST3, CLK2, BRD8, BRAT1, MRGPRX1, LPCAT3, RPP25L, ZNF384, OR2A1, IER3IP1, IPMK, PRPF39, TMEM160, CAB39, SYNCRIP, HSD11B1L, PSG6, ITGA9, PFDN4, CDCA3, PARN,
IMPDH1, PHF13, ENSA, ARHGAP11B, MED23, KMT2A, UBE2Q2P16, FAM229A, CYP4F11, UBE4B, OR3A3, KRTAP19-3, DCAF15, SLC26A10P, PAGR1, ARID2, PPCDC, H4C12, KIF18B, DDX19B, ATXN7L3, HNRNPD, SLC38A2, ZNF143, ARHGAP9,
TIGD1, GGT1, P4HTM, AKT2, SPINT1, VPS16, MCM9, ALX3, KMT2C, ATF7IP, H3-3B, GNPNAT1, SLC7A1, GNA11, TAF12, KLHDC8A, COL7A1, CTBP1, LCMT1, COX6A1, IL6ST, IHO1, ATP2C1, CTDNEP1, OR13F1,
ATG4D, OR4Q3, RHOA, PRDM1, ANKRD31, RAB30, POU2AF1, H4C15, KRTAP10-9, APOC1, H2BC26, TAF5L, CTBP2, STXBP3, ATG9A, TADA2B, C19orf25, PRAMEF17, BCDIN3D, H2BC21, SLC34A1, TULP1, RFK, UMPS, DLD,
PI4KB, ZNF335, ZSWIM7, PSG8, MORF4L1, MACROH2A2, VCPIP1, HCN2, ASPM, TLE3, JHY, UCHL5, SUZ12, NRBF2, CHLSN, MMP17, ADAR, DUSP10, LYPD2, MBNL1, DNAJB11, C11orf71, WHAMM, GTSE1, CBFB,
FIGNL1, GLS, MGAT1, TRABD2B, MED31, LCN10, ERCC4, CHCHD3, ZNF555, UBIAD1, GTF2I, CEP68, FOXO1, FDX1, DUSP4, SLX9, LRP8, FCGR1BP, MON2, LIAS, GABPB2, SAP130, SYVN1, DPM3, ANP32E,
OPA1, MZB1, SMAD7, GOLGA6L6, SEC24A, MZT2A, MEF2C, NAMPT, MPDU1, CWC25, CCNF, H2AC18, HNRNPA1L2, TIPRL, PSME2, LIN54, KNTC1, TAF13, IRF4, IFNLR1, DUSP5, KRTAP10-11, EFR3A, TPM4, ANKS6,
TRIM9, KIF22, TCF3, CHTOP, SLC2A1, LYRM2, OGDH, RNF181, PRR15L, KXD1, CPAMD8, SOX10, STK40, EXOC2, LIPT1, OVCA2, CRAMP1, CCM2, GART, DPPA2, TAF4, XPR1, RAB18, TMEM97, ELOF1,
CEACAM6, BCAN, DNAJC7, MTA2
